Charcot-Marie-Tooth disease type 2B
Xenopus tropicalis, Alliance of Genome Resources disease annotations

A Charcot-Marie-Tooth disease type 2 that has material basis in heterozygous mutation in the RAB7 gene on chromosome 3q21.

Identifier: DOID:0110159
Synonyms: Charcot-Marie-Tooth disease, autosomal dominant, type 2B; Charcot-Marie-Tooth disease, axonal, Type 2B; Charcot-Marie-Tooth disease, neuronal, Type 2B; Charcot-Marie-Tooth Neuropathy, Type 2B; CMT 2B; CMT2B
Parent terms: is a Charcot-Marie-Tooth disease type 2; is a autosomal dominant disease
Evidence codes: IEA electronic annotation

Associated genes (1):
- rab7a (RAB7A, member RAS oncogene family): implicated via orthology, IEA based on RAB7A (Hsa), Rab7 (Mmu)
